GO term: endonucleolytic cleavage to generate mature 5'-end of SSU-rRNA from (SSU-rRNA, 5.8S rRNA, LSU-rRNA)
Species: Caenorhabditis elegans
Database: Gene Ontology annotations
Description: Endonucleolytic cleavage between the 5'-External Transcribed Spacer (5'-ETS) and the 5' end of the SSU-rRNA of a tricistronic rRNA transcript that contains the Small Subunit (SSU) rRNA, the 5.8S rRNA, and the Large Subunit (LSU) rRNA in that order from 5' to 3' along the primary transcript, to produce the mature end of the SSU-rRNA.
Identifier: GO:0000472
Parent terms: is a endonucleolytic cleavage of tricistronic rRNA transcript (SSU-rRNA, 5.8S rRNA, LSU-rRNA); is a rRNA 5'-end processing; part of maturation of SSU-rRNA from tricistronic rRNA transcript (SSU-rRNA, 5.8S rRNA, LSU-rRNA)
Aspect: biological process
Evidence codes: IBA biological aspect of ancestor

Genes annotated directly: involved in, IBA (5):
- F30A10.9 (PIN domain-containing protein)
- F57B10.8 (Activator of basal transcription 1)
- T20B12.3 (nucleolar complex associated 4)
- Y53C12B.1 (U3 small nucleolar RNA-associated protein 13 C-terminal domain-containing protein)
- ZK792.5 (Nucleolar protein 9)
